# interleukin-15-mediated signaling pathway

Organism: Xenopus tropicalis
Source: Gene Ontology annotations
Aspect: biological process
Evidence codes: IBA biological aspect of ancestor; IEA electronic annotation

The series of molecular signals initiated by interleukin-15 binding to its receptor on the surface of a target cell, and ending with the regulation of a downstream cellular process, e.g. transcription.

Genes annotated directly (2):
- cd4 (cd4 receptor): involved in, IBA
- il15ra (interleukin 15 receptor subunit alpha): acts upstream of or within, IEA

Identifier: GO:0035723
Synonyms: IL-15-mediated signaling pathway; interleukin-15-mediated signalling pathway
Parent terms: is a cytokine-mediated signaling pathway; part of cellular response to interleukin-15
